Organism: Homo sapiens
Source: Enrichr library Rare Diseases AutoRIF Gene Lists
Set type: genes associated with a disease
Resource: https://amp.pharm.mssm.edu/geneshot/

Genes (211):
ACR, ACTB, ADAM9, AIP, ALK, APOB, APOE, APP, ARC, ARSI, ART1, ATP2B1, AXL, BAD, BCL2, BCR, BID, BRAF, C1QBP, C3, C5, CA2, CAD, CASP3, CAST,
CCK, CCL18, CCL2, CCL4, CCL5, CCND1, CCND2, CCR7, CD14, CD163, CD19, CD2, CD207, CD33, CD34, CD4, CD44, CD5, CD58, CD68, CD69, CD83, CD86, CDKN1A, CDKN1B,
CEACAM5, CFP, CFTR, CHAD, COIL, CPM, CRP, CSF3R, CX3CL1, DAO, DHPS, EFS, EGF, EGFR, ERAS, EZH2, FABP4, FAP, FAU, FGF2, FKBP5, FN1, FRY, G6PD, GALE,
GAPDH, GATM, GEM, GFAP, GK, GPC1, GPI, GPT, GRP, HBA1, HIF1A, HLA-A, HLA-B, HLA-DQB1, HLA-DRB1, HLA-G, HMGB1, HP, HRAS, ICAM1, IDH1, IGLON5, IK, IL10, IL12A,
IL13, IL16, IL1A, IL2, IL6, IRF3, IRF4, ITCH, ITGB3, JAK3, KIT, KLRK1, KRAS, KRT7, LAT, LCN2, LDLR, LIF, LOX, LPA, LPP, LSR, MAL, MALL, MARCO,
MCC, MDM2, MEN1, MIB1, MITF, MKI67, MMP2, MMP9, MSC, MSN, MUC5B, MYC, MYH9, NCOA4, NES, NF1, NMT1, NODAL, NOS2, NR2C1, NR2C2, NTS, OAT, OLIG2, P2RY12,
PDX1, PIP, PKD2, PKHD1, POLE, POMC, POMP, POR, PRKN, PRL, PRSS1, PTEN, PTGS2, PTS, PVR, RAN, RBP4, RHO, RIOX2, RPP14, S100A2, SACS, SELL, SHBG, SLCO1B1,
SMAD4, SMS, SOX17, SPINK1, SPP1, SRF, SRY, SST, STAB1, STAM, STAT1, STAT3, STRADA, TG, TGFB1, TGFB1I1, TNF, TOP2A, TP53, TPM3, TRO, TUBB3, TYR, ULBP2, UNG,
URAD, USP13, VEGFA, VEGFC, VHL, VIM, VWF, WNT1, YBX1, ZEB1, ZEB2

Gene list: Whipple disease
